Organism: Rattus norvegicus
Source: Rat Genome Database disease ontology annotations
Evidence codes: ISO sequence orthology

Genes annotated directly (2):
- Wdr62 (WD repeat domain 62): ISO from ClinVar PMID:25741868
- Wdr26 (WD repeat domain 26): ISO from OMIM; ISO from ClinVar PMID:25741868

Disease: Skraban-Deardorff Syndrome
A syndromic neurodevelopmental disorder characterized by delayed psychomotor development with variable intellectual disability, early-onset seizures, and characteristic dysmorphic facial features comprising coarse facies with a prominent maxilla and upper lip revealing the upper gingiva, widely-spaced teeth, and a broad nasal tip. (OMIM)
Identifier: DOID:9006821
Synonyms: INTELLECTUAL DISABILITY WITH SEIZURES, ABNORMAL GAIT, AND DISTINCTIVE FACIAL FEATURES; SKDEAS; WDR26-RELATED CONDITION; WDR26-RELATED DISORDERS
Parent terms: is a syndrome; is a Neurodevelopmental Disorders
